Set: GAS6-DT
Species: Homo sapiens
Database: Enrichr library lncHUB lncRNA Co-Expression
Set type: genes whose expression correlates most with the named gene across public RNA-seq samples
Resource: https://amp.pharm.mssm.edu/lnchub/

Genes (100):
- SVOPL (SVOP like)
- PPP1R14A (protein phosphatase 1 regulatory inhibitor subunit 14A)
- HOXD4 (homeobox D4)
- LMOD1 (leiomodin 1)
- NPTN (neuroplastin)
- CNN1 (calponin 1)
- STAP1 (signal transducing adaptor family member 1)
- ACTA2 (actin alpha 2, smooth muscle)
- C3orf18 (chromosome 3 open reading frame 18)
- HSD11B2 (hydroxysteroid 11-beta dehydrogenase 2)
- NPR1 (natriuretic peptide receptor 1)
- FAM218A (family with sequence similarity 218 member A)
- PRKAG2 (protein kinase AMP-activated non-catalytic subunit gamma 2)
- SLMAP (sarcolemma associated protein)
- MYL6B (myosin light chain 6B)
- ERP27 (endoplasmic reticulum protein 27)
- CSRP1 (cysteine and glycine rich protein 1)
- ISCU (iron-sulfur cluster assembly enzyme)
- ASB2 (ankyrin repeat and SOCS box containing 2)
- MYLK (myosin light chain kinase)
- ATP6V0A4 (ATPase H+ transporting V0 subunit a4)
- PACRG (parkin coregulated)
- WDR1 (WD repeat domain 1)
- ATP6V1A (ATPase H+ transporting V1 subunit A)
- TIPE3 (TNF alpha induced protein 8 like 3)
- ATP6AP2 (ATPase H+ transporting accessory protein 2)
- CLCNKB (chloride voltage-gated channel Kb)
- TMEM213 (transmembrane protein 213)
- GIPC3 (GIPC PDZ domain containing family member 3)
- IRF2BPL (interferon regulatory factor 2 binding protein like)
- LOC107983987 (small integral membrane protein 34B)
- CLNK (cytokine dependent hematopoietic cell linker)
- KLHL26 (kelch like family member 26)
- TMEM38A (transmembrane protein 38A)
- BAG2 (BAG cochaperone 2)
- ATP6V1G3 (ATPase H+ transporting V1 subunit G3)
- PINLYP (phospholipase A2 inhibitor and LY6/PLAUR domain containing)
- NTF3 (neurotrophin 3)
- MYL9 (myosin light chain 9)
- TSPAN2 (tetraspanin 2)
- JPH2 (junctophilin 2)
- GALNT17 (polypeptide N-acetylgalactosaminyltransferase 17)
- FBXL22 (F-box and leucine rich repeat protein 22)
- LDOC1 (LDOC1 regulator of NFKB signaling)
- MRPL34 (mitochondrial ribosomal protein L34)
- ATP6V0D2 (ATPase H+ transporting V0 subunit d2)
- PCSK7 (proprotein convertase subtilisin/kexin type 7)
- TGFB1I1 (transforming growth factor beta 1 induced transcript 1)
- RASL12 (RAS like family 12)
- HMCN2 (hemicentin 2)
- KLHL3 (kelch like family member 3)
- WT1 (WT1 transcription factor)
- ZNF503 (zinc finger protein 503)
- TBC1D1 (TBC1 domain family member 1)
- TBC1D14 (TBC1 domain family member 14)
- OXCT1 (3-oxoacid CoA-transferase 1)
- KANK2 (KN motif and ankyrin repeat domains 2)
- SLC39A13 (solute carrier family 39 member 13)
- KRTAP5-8 (keratin associated protein 5-8)
- PDLIM7 (PDZ and LIM domain 7)
- FOXI1 (forkhead box I1)
- RAB9B (RAB9B, member RAS oncogene family)
- MYOCD (myocardin)
- TAF10 (TATA-box binding protein associated factor 10)
- RNF150 (ring finger protein 150)
- CFL2 (cofilin 2)
- TMEM61 (transmembrane protein 61)
- HOXD3 (homeobox D3)
- SPEG (striated muscle enriched protein kinase)
- SELENOM (selenoprotein M)
- COX7A1 (cytochrome c oxidase subunit 7A1)
- C8orf88 (chromosome 8 open reading frame 88)
- TAGLN (transgelin)
- RAB23 (RAB23, member RAS oncogene family)
- NT5M (5',3'-nucleotidase, mitochondrial)
- TMEM255B (transmembrane protein 255B)
- CASQ2 (calsequestrin 2)
- ARL6 (ARF like GTPase 6)
- ODAD3 (outer dynein arm docking complex subunit 3)
- SDHD (succinate dehydrogenase complex subunit D)
- BSND (barttin CLCNK type accessory subunit beta)
- SETMAR (SET and mariner transposase domain methyltransferase)
- DMRT2 (doublesex and mab-3 related transcription factor 2)
- DOK5 (docking protein 5)
- ILK (integrin linked kinase)
- DUSP15 (dual specificity phosphatase 15)
- GAS6 (growth arrest specific 6)
- SMIM34 (small integral membrane protein 34)
- PDE1C (phosphodiesterase 1C)
- SMIM10 (small integral membrane protein 10)
- ALKBH5 (alkB homolog 5, RNA demethylase)
- ITGA8 (integrin subunit alpha 8)
- KCNMB1 (potassium calcium-activated channel subfamily M regulatory beta subunit 1)
- ATP6V1B1 (ATPase H+ transporting V1 subunit B1)
- TPM2 (tropomyosin 2)
- IRAG1 (inositol 1,4,5-triphosphate receptor associated 1)
- PVALB (parvalbumin)
- PTGER3 (prostaglandin E receptor 3)
- KATNAL2 (katanin catalytic subunit A1 like 2)
- FLNA (filamin A)
